Gene list: Karpas-299
Species: Homo sapiens
Database: Enrichr library DepMap WG CRISPR Screens Broad CellLines 2019
Set type: genes whose CRISPR knockout reduces the fitness of a cancer cell line
Resource: https://depmap.org/

Genes (381):
POLR1G, SPDYE1, SH3GL1, H2BC21, DCAF15, MBTD1, RPP25L, CTDSPL2, CUL7, COA5, MAP3K7, BLM, HJV, RNF31, UBIAD1, RRAGC, TRIM49C, TMEM82, WDR83, MSRB2, DPF2, CKAP2L, LTBP3, ACOT12, BRD2,
YPEL1, BLTP2, GOLGA6L6, BPNT1, TAF6L, CWC25, RBM33, DLD, IPPK, PDZK1IP1, GART, MON2, APOC1, C6orf15, TBC1D29P, C19orf25, PFDN4, SYT15, OSBP, BCL6, VPS16, H2BC3, VPS39, RASA2, MCM10,
PRODH2, CCNT1, CEP55, STAT3, DNAJB6, SMARCA4, MED25, FDX1, DNAJA1, NSD1, PAPOLA, ATP6V0D1, PRPF39, ROCK1, FSAF1, FOXK1, GOLGA6L10, PNISR, GNPNAT1, EIF3J, MTHFD1, DLST, UTP6, IKZF1, PMM2,
CCND3, TRAF3, SLC7A1, GNG13, TIPRL, GOT2, LAMTOR1, MINDY1, FADD, ACTR5, SLC38A2, SLMAP, SLC3A2, TFAP4, OR2A1, RRAGA, KEAP1, EGLN1, NDUFAF7, NBPF15, STT3B, CLK2, BRPF1, ATIC, TRMT61A,
HSD11B1L, VPS54, ATP1B3, TAF3, H2BC18, SETD1B, RHOA, FBXW11, PGBDF, CTU1, STN1, KMT2C, KRTAP5-9, ZC3H7A, ATG9A, ODAD1, VPS52, CNOT11, DACT3, TMEM240, RBSN, RTN2, TADA1, RPL13A, BRMS1,
SNAP29, SP2, NAGLU, GPATCH1, CRIPT, PCNT, CIT, NFIL3, RAB18, EML2-AS1, BICRA, MED24, CDK5RAP2, RORC, KXD1, MED27, PFAS, UQCR10, DPPA5, ANXA9, TIGD1, KRTDAP, BRAP, MGAT1, RFK,
PIP5K1A, FCHO1, PTMA, RHPN1, TBP, GFPT1, LTB4R2, TLCD1, BRD9, FIBP, TMED10, PTPN1, LSM10, FOXL2, CWF19L1, CYLD, ZNF174, NAMPT, BET1, ASF1B, KIF20A, WDR83OS, CCDC6, FOSL2, DROSHA,
GPR61, YME1L1, MCRS1, ABT1, TAF1A, CEP152, WDR59, POLQ, OGDH, ATP5F1A, ADAR, ADSS2, SOS1, ATP5PF, SMARCD1, OGFR, LIAS, CD2BP2, DPP9, CEP295, EIF4E2, TMEM127, LIPT1, CEACAM16, IRF4,
MSRB1, TRNAU1AP, DARS2, PTPN2, NDUFB7, PPP6R3, ALDH18A1, PRUNE1, CDK4, SREK1, NSMCE4A, PIGS, SMARCA5, STUB1, PRAMEF5, FBXO42, NIPBL, ELAVL1, NFKB2, CCDC43, DIDO1, EXOC2, EAPP, MBNL1, CRX,
BCCIP, SELENOW, ATXN7L3, WASHC4, PAICS, UXS1, CHKA, RHBDF1, C8orf33, TAF13, CSDE1, CPAMD8, WDR48, PI4KB, IPO5, CHST8, ARMC6, PAN2, IRF2BP1, CDC42SE1, CBFB, GABPB2, BTF3, INPP5K, ANKRD52,
CYP4F11, MED31, NPIPB6, CCDC9, NMNAT1, CIART, SCNM1, TADA2B, LENG1, DGCR8, SBNO2, H4C12, HSPA8, RPIA, RPL35A, H2AC18, UBALD1, UMPS, RB1CC1, ACD, MYB, WAPL, UBALD2, ARL8B, PPME1,
RPS6KA1, MUS81, ZC3H3, LDLR, DHX35, FLII, MTA2, JTB, RAD1, ABHD17A, CLPB, PSG8, ZC3H11A, HDAC1, FPGS, KNTC1, ZBTB7A, YWHAZ, HCRTR1, NDUFA13, ZC3H4, NSRP1, GAB2, OR4N2, NDUFA5,
GON4L, JUNB, DET1, CDK2AP2, AGO2, RBIS, TAF5L, COX10, RPUSD4, ELP4, EP300, EGLN2, PSAT1, POTEI, PSPC1, YTHDF2, PGLYRP1, VPS26A, CCDC78, DFFB, ZNF629, ASPM, GLRX3, H2BC15, CPAP,
TRAF2, PAQR3, INO80B, SP110, MRPS30, WASHC3, TBL1XR1, SNRPB2, NOAZFP, H2BC10, TAF12, SLC1A5, NDUFS8, SDHAF1, GATAD2A, CORO6, ATP5MG, FLOT1, TAF4, UROS, CAD, SLC4A7, AZIN1, SDF2L1, RRAD,
DYRK1A, TEPSIN, TWF1, IKBKB, UCHL5, TSC22D2, DNAAF5, POU2F1, ZNF335, RNF123, AP1G2, TXNDC17, CMIP, NBPF6, SLC20A1, GRK2, SERF2, HNRNPCL1, HAX1, TFPT, RPUSD3, RANBP3, DNMT1, LCN10, RBX1,
SUPT20H, COP1, TNFAIP3, CEPT1, ACTR3, DNM1
